microRNA set: FOXD4L5
Species: Homo sapiens
Database: miEAA, miRTarBase mature

microRNAs (3):
- hsa-miR-31-5p
- hsa-miR-605-3p
- hsa-miR-6786-3p
